Organism: Mus musculus
Source: miEAA, miRTarBase mature

microRNAs (1):
mmu-miR-124-3p

microRNA set: Ggct
